# miR-3-3p/309-3p/318-3p

Organism: Drosophila melanogaster
Source: TargetScan Fly 7.2
Method: predicted from conserved seed matches in 3' UTRs; 8mer sites are usually the strongest, then 7mer-m8 and 7mer-A1

Predicted targets whose best site is 7mer-a1 (34):
abd-A, aPKC, Axn, bdl, beta-Spec, CG12811, CG13101, CG14883, CG15480, CG1662, CG17754, CG18249, CG31100, CG31637, CG33177, CG42271, CG44426, CG5850, E23, HIP-R, Hk, Ldh, lmd, Npc2b, Rbfox1,
rib, slpr, Snapin, Syx1A, tnc, Toll-6, Ubx, unk, wb

Predicted targets whose best site is 7mer-m8 (38):
- pns (pinstripe)
- Ets96B (Ets96B)
- Ilp6 (Insulin-like peptide 6)
- CG31687 (uncharacterized protein)
- heca (headcase)
- jigr1 (jing interacting gene regulatory 1)
- Map205 (Microtubule-associated protein 205)
- CG31688 (uncharacterized protein)
- heix (heixuedian)
- Mlp84B (Muscle LIM protein at 84B)
- Mur2B (Mucin related 2B)
- Vang (Van Gogh)
- trol (terribly reduced optic lobes)
- Hsl (Hormone-sensitive lipase)
- svp (seven up)
- hbt (headbutt)
- gpp (grappa)
- Socs36E (Suppressor of cytokine signaling at 36E)
- esg (escargot)
- mub (mushroom-body expressed)
- hb (hunchback)
- ftz (fushi tarazu)
- CG7492 (uncharacterized protein)
- CG46320 (uncharacterized protein)
- CG42404 (uncharacterized protein)
- CG45087 (uncharacterized protein)
- Wbp2 (WW domain binding protein 2)
- nenya (nenya)
- side-III (sidestep III)
- CG13295 (uncharacterized protein)
- out (outsiders)
- CG9760 (uncharacterized protein)
- BTBD9 (BTB (POZ) domain containing 9)
- Grip91 (Gamma-tubulin ring protein 91)
- Adat1 (Adenosine deaminase, tRNA-specific 1)
- BuGZ (Bub3 interacting GLEBS and Zinc finger domain protein)
- skl (sickle)
- CG3009 (uncharacterized protein)

Predicted targets whose best site is 8mer (19):
- CG12851 (uncharacterized protein)
- CG15362 (uncharacterized protein)
- CG6013 (uncharacterized protein)
- Ciz1 (Ciz1 zinc finger protein)
- Cnot4 (CCR4-NOT transcription complex subunit 4)
- dnc (dunce)
- eas (easily shocked)
- ERR (estrogen-related receptor)
- fab1 (fab1 kinase)
- FBXO11 (F-box protein 11)
- Fhos (Formin homology 2 domain containing)
- mbl (muscleblind)
- nau (nautilus)
- nwk (nervous wreck)
- odd (odd skipped)
- Rassf (Ras association family member)
- robo1 (roundabout 1)
- Tace (tace)
- trr (trithorax-related)
